Organism: Danio rerio
Source: FishEnrichr library GO Biological Process GeneRIF
Set type: genes linked to the term through PubMed papers that mention both

Genes (18):
cetn4, dio1, pkd2, mecom, dio2, notch1a, septin6, yap1, vhl, ift56, metap2b, stx16, csad, dio3b, slc12a3, lrrk2, dnmbp, cers1

Gene set: pronephric duct development (GO:0039022)
